Reflex Epilepsy, Photosensitive
Homo sapiens, DisGeNET, all sources

UMLS: C0393720
Class: Disease or Syndrome

Score 0.3 or more (1):
- CYP27A1 (cytochrome P450 family 27 subfamily A member 1)

Score below 0.1, mostly text-mined (5):
NEDD4L CHD2 BRD2 SV2A SPDEF
